Transcription factor: ZBTB8B (zinc finger and BTB domain containing 8B)
Species: Homo sapiens
Database: ChEA3 tissue library, osteoblast
Content: genes co-expressed with the factor in samples of this tissue

Co-expressed genes (300):
SSTR2, IGHVII-20-3, KIR3DX1, SLC27A5, RP11-10O17.1, WDPCP, FAM221A, REDIC1, SLC24A4, CA5A, SPN, RP11-308D16.2, HNRNPA1P54, KIAA1328, CFAP54, MACC1, IYD, MIPOL1, NOS1, MCF2L2, MUC5B, HP, RP11-153M7.3, NUGGC, TMEM212,
ASB3, CYP4F8, KPNA5, SAG, LIN28A, ZC3H11D, RP11-307A17.2, SLC14A2, SLC35E3, CYSLTR1, RP11-153I24.5, NWD1, SACK1F, RASEF, CFAP74, TMEM182, FRK, CYP3A5, DPY19L2P2, NCKAP1L, PTPN7, KCNJ5, CHRNA7, CRX, GFI1B,
HTN3, ASTN2, VWA5B1, AC073065.3, KLHL6, KRT18P1, GNRHR2, ZNF556, RP5-1000K24.2, LINC02898, FAM241A, MGAT4C, SIDT1, FCAR, ATP10B, OPRD1, NOPCHAP1, HLA-DQA1, NANOG, CFAP92, ORC4, SULT1B1, ACBD7, AP005901.1, HAMP,
RP11-398A8.1, A2ML1, RP11-221H10.1, IL12RB1, MOGAT3, TNFRSF9, RP11-169L17.3, C4orf36, OLA1P3, CFAP97D1, ADGRD2, C12orf60, AL353898.1, TMPRSS3, NPFFR1, HBG2, ZC3H12D, DNAH2, CDH7, TOGARAM2, FCRL2, ZNF554, GLIPR1L2, REXO1L1P, VAV1,
SPP2, MROH7, SLFN12L, PYHIN1, OPHN1, PIGR, MYO15A, ADGRV1, KLC3, RP11-188P8.3, FSIP2, GYG2P1, BTNL9, FAM228B, CFAP221, SLC4A5, ATP1A4, ELOCP33, RPAP2, RPS6KA5, GUSBP3, RP11-536C10.3, FGD2, MTCO1P4, RP11-399F4.1,
RP4-717M23.2, AGBL1, SLC11A1, CCR4, GRIN2B, SLC36A2, TTC6, RP11-347H15.1, CYP1A2, DOCK8, OR11H1, CCDC125, STUM, CTD-2521M24.4, TMEM266, AL023806.1, LILRA2, HNRNPA1P40, SPINK9, IZUMO2, SCIMP, HERC2P8, RP11-804M7.1, AL691477.1, HBM,
AC002486.2, AKIRIN2P1, IGKV1OR22-1, IPPKP1, RP11-402K9.1, KLRD1, MTFMT, CES3, PRSS40A, RP4-701O16.5, RP11-331G2.6, ADIPOQ, RASSF6, HERC2P5, RP11-748L13.2, CD22, IL40, MORC4, L2HGDH, RP11-589C21.1, SCN2B, SVOP, GRAMD4P3, HAP1, RP11-586D19.1,
RP1-76C18.1, ZNF891, RP11-270M14.1, CR1, AC156455.2, CFAP107, NIBAN3, ZNF713, RNFT2, TRAK2, RP11-809N15.3, CDC42BPG, FAM135B, KLK10, MGC2752, RIMS2, ITGAL, UNC80, TMEM225, RPL21P122, CTD-2022H16.1, MTND4P11, PRDM7, SMIM31, RP11-483E23.2,
ZAN, LAIR1, MUC4, KB-1562D12.2, RP11-568G20.2, KIAA2012, APOBEC3A, RP11-719K4.7, DCDC1, SPATS1, TCEAL4P1, MTRFR, CHRNB4, TRPM8, IKZF3, YWHAQP5, PGPEP1, CALB1, ATCAY, KIF1C, KIF6, USP17L27, USP17L28, USP17L29, USP17L30,
SV2B, PCDH11Y, TRIM72, LRRTM4, HELB, INGX, AC073333.1, PGA3, RASAL1, RASGRP3, HRG, POU2AF1, BEND2, CYP4B1, ANP32B, HMCN2, LRRC74B, LY9, CUX2, RP13-643D4.1, C2CD3, USP17L22, ZIK1P1, TMEM105, PDE1B,
DUX4L17, DNAH3, CTB-52I2.3, CD300LG, RP4-569D19.5, AC004824.1, AC004824.2, NIFKP8, PRND, GADL1, EPHA10, CLEC3A, IL10, BCL2L14, E2F3P2, GPR142, CTC-539A10.7, DDX25, CTB-88F18.2, GAB2, MYLK3, FAM231C, RP1L1, DNAH9, IGHV3OR16-13,
MAB21L3, COL28A1, ATP9B, ROCK1P1, ADGRF1, SGSM1, GOLGA6L2, PCSK5, HYAL6P, XKR4, PADI6, NLRP12, RNF125, ATAD3C, CEACAM22P, AKR1D1P1, RP4-631H13.5, HSD17B13, MC2R, SIGLEC11, CD300E, PLEKHD1, CNDP1, BCL2L15, SCNN1G
